SCGB1D2 (Homo sapiens): relations recorded in curated interaction databases

SCGB1D2 interacts with ALPK1 (IntAct/BioGRID) [PMID 28514442]; CASQ2 (HPRD) [PMID 15698842]; CFAP119 (IntAct/BioGRID) [PMID 28514442]; COL14A1 (IntAct/BioGRID) [PMID 28514442, 33961781]; DDX31 (IntAct/BioGRID) [PMID 28514442, 33961781]; FSTL1 (IntAct/BioGRID) [PMID 28514442]; GAREM1 (BioGRID) [PMID 33961781]; GK (IntAct/BioGRID) [PMID 28514442]; IFNA7 (BioGRID) [PMID 33961781]; ITLN2 (BioGRID) [PMID 33961781]; LIN37 (IntAct/BioGRID) [PMID 28514442]; MYCT1 (BioGRID) [PMID 33961781]; NEDD4L (BioGRID) [PMID 32811647]; P3H3 (HPRD) [PMID 11309420]; PER3 (BioGRID) [PMID 33961781]; PPP2R2D (BioGRID) [PMID 33961781]; RIBC1 (BioGRID) [PMID 33961781]; RORC (IntAct/BioGRID) [PMID 28514442]; SCGB2A2 (HPRD) [PMID 12022875]; TMEM259 (IntAct/BioGRID) [PMID 28514442]; TRAF3IP3 (BioGRID) [PMID 33961781]; TTN (HPRD) [PMID 14583192].